# methionine metabolic process

Organism: Danio rerio
Source: FishEnrichr library Phenotype GeneRIF Predicted zscore
Set type: genes predicted for the term from their co-expression with genes already linked to it

Genes (92):
apela, asb11, atp2b1a, aurka, aurkb, bmp2b, bms1, ccnd1, cdc25b, cdc6, cdk2, cdkn1ca, cdt1, cmlc1, cnot8, ddx27, ddx39ab, dhx16, dkc1, dpy30, dtl, dvl2, e2f1, eda, eif1axb,
elavl1a, esco2, etsrp, etv4, ezh2, fabp2, fbl, fdx1, fgf3, foxi1, fzd7b, gapdh, gar1, gata5, gata6, gdf3, hdac1, her7, hspb7, id1, ifi30a, kri1, lrrc39, mapk14a, mdm2,
metap2b, mtmr8, mych, ncaph, nop10, nppa, nup62l, nxt2, pes1, polr1c, polr1d, porcnl, pou5f3, prim1, prmt6, psenen, pwp2h, qkia, rac1a, rbm24a, rbmx, ror2, ruvbl2, sae1, sec13,
slc34a2a, slc43a1a, smyd5, snai1a, snu13b, snw1, sox3, ssrp1a, tbx16, tdgf1, tnnt2a, tomm22, ttk, unga, vox, zar1, zp3
